Chronic myelomonocytic leukemia
Homo sapiens, Enrichr library Rare Diseases GeneRIF Gene Lists

Set type: genes associated with a disease
Resource: https://www.ncbi.nlm.nih.gov/gene/about-generif

Genes (123):
- NOTCH2 (notch receptor 2)
- TNF (tumor necrosis factor)
- IDH2 (isocitrate dehydrogenase (NADP(+)) 2)
- CD34 (CD34 molecule)
- HLA-DRB1 (major histocompatibility complex, class II, DR beta 1)
- SRSF2 (serine and arginine rich splicing factor 2)
- CD33 (CD33 molecule)
- LTA (lymphotoxin alpha)
- DOK2 (docking protein 2)
- MNDA (myeloid cell nuclear differentiation antigen)
- PTPN11 (protein tyrosine phosphatase non-receptor type 11)
- NRP2 (neuropilin 2)
- MYC (MYC proto-oncogene, bHLH transcription factor)
- BCL11A (BCL11 transcription factor A)
- FLT1 (fms related receptor tyrosine kinase 1)
- BRAF (B-Raf proto-oncogene, serine/threonine kinase)
- CD59 (CD59 molecule (CD59 blood group))
- IL32 (interleukin 32)
- CSF1R (colony stimulating factor 1 receptor)
- CALR (calreticulin)
- CD38 (CD38 molecule)
- SIGLEC7 (sialic acid binding Ig like lectin 7)
- IGF2 (insulin like growth factor 2)
- HAMP (hepcidin antimicrobial peptide)
- U2AF1 (U2 small nuclear RNA auxiliary factor 1)
- SPECC1 (sperm antigen with calponin homology and coiled-coil domains 1)
- FUT4 (fucosyltransferase 4)
- FCGR3A (Fc gamma receptor IIIa)
- TNK2 (tyrosine kinase non receptor 2)
- PIK3CA (phosphatidylinositol-4,5-bisphosphate 3-kinase catalytic subunit alpha)
- ADIPOQ (adiponectin, C1Q and collagen domain containing)
- MYH10 (myosin heavy chain 10)
- DEFA3 (defensin alpha 3)
- LEPQTL1 (Leptin, serum levels of)
- MET (MET proto-oncogene, receptor tyrosine kinase)
- PIK3CG (phosphatidylinositol-4,5-bisphosphate 3-kinase catalytic subunit gamma)
- MEFV (MEFV innate immunity regulator, pyrin)
- AHSP (alpha hemoglobin stabilizing protein)
- CD163 (CD163 molecule)
- NRP1 (neuropilin 1)
- PRKAA1 (protein kinase AMP-activated catalytic subunit alpha 1)
- PDGFRA (platelet derived growth factor receptor alpha)
- SETBP1 (SET binding protein 1)
- NPM1 (nucleophosmin 1)
- TET3 (tet methylcytosine dioxygenase 3)
- SOS1 (SOS Ras/Rac guanine nucleotide exchange factor 1)
- DNMT3A (DNA methyltransferase 3 alpha)
- CSF3R (colony stimulating factor 3 receptor)
- ETV6 (ETS variant transcription factor 6)
- HSP90AA1 (heat shock protein 90 alpha family class A member 1)
- CEBPA (CCAAT enhancer binding protein alpha)
- EZH2 (enhancer of zeste 2 polycomb repressive complex 2 subunit)
- KMT2A (lysine methyltransferase 2A)
- MN1 (MN1 proto-oncogene, transcriptional regulator)
- AKT1 (AKT serine/threonine kinase 1)
- TERT (telomerase reverse transcriptase)
- NF1 (neurofibromin 1)
- TSLIG1 (tRNA splicing ligase complex subunit 1)
- BAP1 (BRCA1 associated deubiquitinase 1)
- PDGFRB (platelet derived growth factor receptor beta)
- KDR (kinase insert domain receptor)
- ANG (angiogenin)
- IL10 (interleukin 10)
- BCR (BCR activator of RhoGEF and GTPase)
- ETNK1 (ethanolamine kinase 1)
- ROS1 (ROS proto-oncogene 1, receptor tyrosine kinase)
- BMI1 (BMI1 proto-oncogene, polycomb ring finger)
- AHSG (alpha 2-HS glycoprotein)
- JAK2 (Janus kinase 2)
- FLT3 (fms related receptor tyrosine kinase 3)
- KDM6A (lysine demethylase 6A)
- TET2 (tet methylcytosine dioxygenase 2)
- RUNX1 (RUNX family transcription factor 1)
- TP53BP1 (tumor protein p53 binding protein 1)
- HAVCR2 (hepatitis A virus cellular receptor 2)
- VEGFA (vascular endothelial growth factor A)
- PDCD1 (programmed cell death 1)
- CD14 (CD14 molecule)
- CBL (Cbl proto-oncogene)
- DOK1 (docking protein 1)
- BIRC2 (baculoviral IAP repeat containing 2)
- CXCR5 (C-X-C motif chemokine receptor 5)
- WT1 (WT1 transcription factor)
- CLEC12A (C-type lectin domain family 12 member A)
- H2AX (H2A.X variant histone)
- PTK2 (protein tyrosine kinase 2)
- CTNNB1 (catenin beta 1)
- ITGAX (integrin subunit alpha X)
- TET1 (tet methylcytosine dioxygenase 1)
- KRAS (KRas proto-oncogene, GTPase)
- SF3B1 (splicing factor 3b subunit 1)
- USP16 (ubiquitin specific peptidase 16)
- IL3RA (interleukin 3 receptor subunit alpha)
- H19 (H19 imprinted maternally expressed transcript)
- PARP1 (poly(ADP-ribose) polymerase 1)
- NCAM1 (neural cell adhesion molecule 1)
- CX3CL1 (C-X3-C motif chemokine ligand 1)
- ASXL1 (ASXL transcriptional regulator 1)
- B3GAT1 (beta-1,3-glucuronyltransferase 1)
- ABL1 (ABL proto-oncogene 1, non-receptor tyrosine kinase)
- IGF1R (insulin like growth factor 1 receptor)
- BCORL1 (BCL6 corepressor like 1)
- BCOR (BCL6 corepressor)
- MIR142 (microRNA 142)
- GATA2 (GATA binding protein 2)
- TRIM33 (tripartite motif containing 33)
- CD274 (CD274 molecule)
- TP53 (tumor protein p53)
- CX3CR1 (C-X3-C motif chemokine receptor 1)
- MPL (MPL proto-oncogene, thrombopoietin receptor)
- ANPEP (alanyl aminopeptidase, membrane)
- KIT (KIT proto-oncogene, receptor tyrosine kinase)
- BIRC5 (baculoviral IAP repeat containing 5)
- CD55 (CD55 molecule (Cromer blood group))
- CXCL13 (C-X-C motif chemokine ligand 13)
- PDCD1LG2 (programmed cell death 1 ligand 2)
- HRAS (HRas proto-oncogene, GTPase)
- BCL2 (BCL2 apoptosis regulator)
- NRAS (NRAS proto-oncogene, GTPase)
- IDH1 (isocitrate dehydrogenase (NADP(+)) 1)
- MME (membrane metalloendopeptidase)
- DEFA1 (defensin alpha 1)
- CSF1 (colony stimulating factor 1)
